# PMC7538956-41467 2020 18817 MOESM1 ESM.docx-15-P53 Pathway Gene Set TP53

Organism: Homo sapiens
Source: Enrichr library Rummagene transcription factors
Set type: gene sets mined from supplementary tables of open-access papers
Resource: https://rummagene.com/

Genes (25):
ACVR1B, CASP1, BMP2, ANKRA2, ABHD4, ATF3, ABAT, APAF1, CCND2, ABCC5, BAIAP2, CCNG1, AEN, BTG2, AK1, BTG1, BLCAP, ADA, BAX, CCND3, BAK1, CCNK, ALOX15B, COQ8A, APP

Study: PMC7538956
